# U4 snRNP

Organism: Caenorhabditis elegans
Source: Gene Ontology annotations
Aspect: cellular component
Evidence codes: IBA biological aspect of ancestor

A ribonucleoprotein complex that contains small nuclear RNA U4, a heptameric ring of Sm proteins, as well as several proteins that are unique to the U4 snRNP, most of which remain associated with the U4 snRNA both while the U4 snRNP is free or assembled into the U4/U6 snRNP or into a series of spliceosomal complexes.

Genes annotated directly: part of, IBA (7):
snr-7, snr-6, F40F8.11, snr-2, prp-31, snr-3, snr-1

Identifier: GO:0005687
Synonyms: snRNP U4
Parent terms: is a spliceosomal snRNP complex
